Organism: Arabidopsis thaliana
Source: Gene Ontology annotations
Aspect: molecular function
Evidence codes: IEA electronic annotation

Genes annotated directly (1):
- AT4G29890: enables, IEA

GO term: choline monooxygenase activity
Catalysis of the reaction: choline + 2 reduced ferredoxin + O2 + 2 H+ = betaine aldehyde hydrate + 2 oxidized ferredoxin + H2O.
Identifier: GO:0019133
Parent terms: is a oxidoreductase activity, acting on paired donors, with incorporation or reduction of molecular oxygen, reduced iron-sulfur protein as one donor, and incorporation of one atom of oxygen
